UBTD1 (Homo sapiens): relations recorded in curated interaction databases

UBTD1 interacts with ANKRD13A (BioGRID) [PMID 33961781]; ANKRD13D (BioGRID) [PMID 33961781]; ARPC1B (IntAct/BioGRID) [PMID 30021884]; ATG2A (BioGRID) [PMID 33961781]; BCOR (BioGRID) [PMID 24211586]; BRD10 (BioGRID) [PMID 24211586]; BTRC (BioGRID) [PMID 30804013, 32483419]; CD1A (IntAct/BioGRID) [PMID 21988832]; CENPM (BioGRID) [PMID 33961781]; CTNNB1 (BioGRID) [PMID 30804013]; FZD5 (IntAct/BioGRID) [PMID 21988832]; GJB7 (IntAct/BioGRID) [PMID 28514442, 33961781]; MID1 (IntAct/BioGRID) [PMID 25416956, 32296183]; MID2 (IntAct/BioGRID) [PMID 25416956]; MRFAP1 (IntAct/BioGRID) [PMID 32296183]; MRFAP1L1 (IntAct/BioGRID) [PMID 25416956, 32296183]; NMT1 (BioGRID) [PMID 33961781]; NUPR1 (BioGRID) [PMID 32780723]; OTUB1 (IntAct/BioGRID) [PMID 26752685]; PAN2 (BioGRID) [PMID 23398456]; PFKM (BioGRID) [PMID 24211586]; RANBP2 (BioGRID) [PMID 24211586]; RNF10 (BioGRID) [PMID 24211586]; RNF5 (IntAct/BioGRID) [PMID 32296183]; SHROOM3 (BioGRID) [PMID 24211586].
UBTD1 interacts with TEAD1 (BioGRID) [PMID 24211586]; TP53BP2 (BioGRID) [PMID 32296183]; TRAF6 (IntAct/BioGRID) [PMID 32296183]; TRIM39 (IntAct/BioGRID) [PMID 16189514, 25416956, 32296183]; TRIM50 (IntAct/BioGRID) [PMID 32296183]; TRIM67 (BioGRID) [PMID 36215168]; UBE2D1 (IntAct/BioGRID) [PMID 24211586, 32296183]; UBE2D2 (IntAct/BioGRID) [PMID 24211586, 32296183, 33961781]; UBE2D3 (IntAct/BioGRID) [PMID 24211586, 30804013, 32296183, 32483419]; UBE2D4 (IntAct/BioGRID) [PMID 19549727, 24211586, 32296183]; VPS13C (BioGRID) [PMID 33961781]; WWP2 (IntAct/BioGRID) [PMID 32296183]; YAP1 (BioGRID) [PMID 30804013, 32483419].